Pcnx
Mus musculus, miEAA, miRTarBase mature

microRNAs (7):
- mmu-miR-26a-5p
- mmu-miR-181a-5p
- mmu-miR-15a-5p
- mmu-miR-758-3p
- mmu-miR-301b-3p
- mmu-miR-324-3p
- mmu-miR-9-5p
